# hereditary spastic paraplegia 9A

Organism: Drosophila melanogaster
Source: Alliance of Genome Resources disease annotations
Evidence codes: IEA electronic annotation

A hereditary spastic paraplegia that has material basis in autosomal dominant heterozygous mutation in the ALDH18A1 gene on chromosome 10q24.

Associated genes (1):
- P5CS (Delta[1]-pyrroline-5-carboxylate synthase): implicated via orthology, IEA based on ALDH18A1 (Hsa)

Identifier: DOID:0110824
Synonyms: AD-SPG9A; autosomal dominant complex spastic paraplegia type 9A; autosomal dominant spastic paraparesis; autosomal dominant spastic paraplegia 9A; bilateral cataracts, gastroesophageal reflux, and spastic paraparesis with amyotrophy; cataracts, motor neuronopathy, short stature and skeletal abnormalities
Parent terms: is a autosomal dominant disease; is a hereditary spastic paraplegia; is a cataract; is a Growth Disorders
